regulation of cAMP/PKA signal transduction
Canis lupus familiaris, Gene Ontology annotations

Any process that modulates the frequency, rate or extent of cAMP/PKA signal transduction.

Identifier: GO:0141161
Synonyms: regulation of cAMP/PKA signaling
Parent terms: is a regulation of intracellular signal transduction
Regulates: regulates cAMP/PKA signal transduction
Child terms with annotated genes: negative regulation of cAMP/PKA signal transduction (21); positive regulation of cAMP/PKA signal transduction (10)
Aspect: biological process
Evidence codes: IEA electronic annotation

Genes annotated directly (1):
- LRRK2 (leucine rich repeat kinase 2): involved in, IEA

Further genes annotated to more specific terms (31):
A0A8I3PLB1, A0A8I3PT58, CALCR, GHRH, IAPP, MC1R, MIF, MYOM1, NPS, NPSR1, PDE10A, PDE11A, PDE1A, PDE1C, PDE2A, PDE3A, PDE3B, PDE4A, PDE5A, PDE6A, PDE6B, PDE6C, PDE7B, PDE8B, PDE9A,
PRKAR1A, PRKAR1B, RAB13, STK25, TTN, VIP
